Organism: Bos taurus
Source: Gene Ontology annotations
Aspect: molecular function
Evidence codes: IEA electronic annotation

Genes annotated directly (1):
- SLC5A6 (solute carrier family 5 member 6): enables, IEA

GO term: pantothenate transmembrane transporter activity
Enables the directed movement of pantothenate across a membrane. Pantothenate is the anion of pantothenic acid, the amide of beta-alanine and pantoic acid; it is a B complex vitamin that is a constituent of coenzyme A and is distributed ubiquitously in foods.
Identifier: GO:0015233
Synonyms: vitamin B5 transmembrane transporter activity
Parent terms: is a monocarboxylic acid transmembrane transporter activity; is a modified amino acid transmembrane transporter activity; is a vitamin transmembrane transporter activity
